Organism: Homo sapiens
Source: KEA3, PhosphoSitePlus 2021 library
Content: substrates from PhosphoSitePlus

Substrates (23):
PLD1, PAK2, EEF2K, REEP1, BAIAP2, TFAP2A, TBC1D1, ARMC10, PARP1, CDC27, GLI1, HDAC5, MFF, PPP1R12C, KLC4, HAS2, HIPK2, REEP2, DUSP1, FOXO3, ACACA, IKBKB, PINK1

Kinase: PRKAA2 (protein kinase AMP-activated catalytic subunit alpha 2)
